Secretory phospholipase A2 (sPLA2)
Therapeutic Target Database, clinical trial target



Drugs by highest clinical status
Phase 3: Varespladib methyl (modulator)
